Compound: CK7
Species: Homo sapiens
Database: Probes & Drugs

Targets (22):
- CCNE1 (cyclin E1): biochemical pActivity 8.7
- ABL1 (ABL proto-oncogene 1, non-receptor tyrosine kinase): biochemical pActivity 6.8
- CCNB3 (cyclin B3): biochemical pActivity 7.1
- CCNB2 (cyclin B2): biochemical pActivity 7.1
- CCNT1 (cyclin T1): biochemical pActivity 8.4; cellular pActivity 7.29
- CCND1 (cyclin D1): biochemical pActivity 7.28; cellular pActivity 6.18
- CDK7 (cyclin dependent kinase 7): biochemical pActivity 7.16
- CCNH (cyclin H): biochemical pActivity 7.16
- MNAT1 (MNAT1 component of CDK activating kinase): cellular pActivity 6.78
- CDK5 (cyclin dependent kinase 5): cellular pActivity 6.73
- CCNE2 (cyclin E2): biochemical pActivity 8.7
- AURKA (aurora kinase A): biochemical pActivity 7.14
- CDK9 (cyclin dependent kinase 9): biochemical pActivity 8.4
- ABL2 (ABL proto-oncogene 2, non-receptor tyrosine kinase): biochemical pActivity 6.8
- CDK1 (cyclin dependent kinase 1): biochemical pActivity 7.1
- CDK4 (cyclin dependent kinase 4): biochemical pActivity 7.28
- CDK2 (cyclin dependent kinase 2): biochemical pActivity 8.7
- GSK3B (glycogen synthase kinase 3 beta): biochemical pActivity 7.7
- CCNA2 (cyclin A2): biochemical pActivity 5.36
- CDK5R1 (cyclin dependent kinase 5 regulatory subunit 1): cellular pActivity 6.73
- AURKB (aurora kinase B): biochemical pActivity 7.24
- CCNB1 (cyclin B1): biochemical pActivity 7.1
